Organism: Homo sapiens
Source: CellMarker 2.0
Tissue: Skin
Condition: Squamous Cell Carcinomas

Marker genes (6):
- EZH2 (enhancer of zeste 2 polycomb repressive complex 2 subunit): experiment (PMID 34697072)
- H3K27me3: experiment (PMID 34697072)
- MYC (MYC proto-oncogene, bHLH transcription factor): experiment (PMID 34697072)
- Np63: experiment (PMID 34697072)
- POU5F1 (POU class 5 homeobox 1): reported as OCT4; experiment (PMID 34697072)
- SOX2 (SRY-box transcription factor 2): experiment (PMID 34697072)

Cell type: Stem cell, Skin, Squamous Cell Carcinomas
Cell Ontology: CL:0000034
Papers: BRD4 Regulates Transcription Factor ΔNp63α to Drive a Cancer Stem Cell Phenotype in Squamous Cell Carcinomas. Cancer research 2021 (PMID 34697072)
